lateral attachment of mitotic spindle microtubules to kinetochore (GO:0099607)
Homo sapiens, miEAA, GO Annotations indirect mature

microRNAs (2):
- hsa-miR-192-5p
- hsa-miR-215-5p
